Set: IC 87114
Species: Homo sapiens
Database: Harmonizome dataset CTD Gene-Chemical Interactions
Link: http://ctdbase.org/detail.go?type=chem&acc=C477872
Set type: chemical
Association: gene-chemical associations by manual literature curation
Measurement: association by literature curation

Genes (11):
- AKT1 (AKT serine/threonine kinase 1)
- CSF2 (colony stimulating factor 2)
- FOXO3 (forkhead box O3)
- GSK3A (glycogen synthase kinase 3 alpha)
- GSK3B (glycogen synthase kinase 3 beta)
- IL4 (interleukin 4)
- MAPK1 (mitogen-activated protein kinase 1)
- MAPK3 (mitogen-activated protein kinase 3)
- PIK3CD (phosphatidylinositol-4,5-bisphosphate 3-kinase catalytic subunit delta)
- PTPN11 (protein tyrosine phosphatase non-receptor type 11)
- RPS6KB1 (ribosomal protein S6 kinase B1)
